Organism: Gallus gallus
Source: Gene Ontology annotations
Aspect: biological process
Evidence codes: IEA electronic annotation

Genes annotated directly (1):
- SLC1A1 (solute carrier family 1 member 1): involved in, IEA

Further genes annotated to more specific terms (2):
SLC1A3, SLC1A2

GO term: D-aspartate transmembrane transport
The process in which D-aspartate, the D-enantiomer of the anion of (2R)-2-aminobutanedioic acid  is transported across a lipid bilayer, from one side of a membrane to the other, by means of some agent such as a transporter or pore.
Identifier: GO:0070777
Parent terms: is a aspartate transmembrane transport; is a D-amino acid transport
Child terms with annotated genes: D-aspartate import across plasma membrane (3)
